GO term: nucleosomal DNA binding
Species: Drosophila melanogaster
Database: Gene Ontology annotations
Description: Binding to the DNA portion of a nucleosome.
Identifier: GO:0031492
Parent terms: is a chromatin DNA binding; is a nucleosome binding
Aspect: molecular function
Evidence codes: IBA biological aspect of ancestor; IDA direct assay; ISS sequence or structural similarity; NAS non-traceable author statement

Genes annotated directly (1):
- Ssrp (Structure specific recognition protein): enables, IDA PMID:19605348

Genes annotated directly: enables, ISS (23):
His3:CG33860, His3:CG33806, His3:CG33821, His3:CG33845, His3:CG33827, His3:CG33833, His3:CG33818, His3:CG33830, His3:CG33815, His3:CG33803, His3:CG33836, His3:CG33809, His3:CG31613, His3:CG33839, His3:CG33863, His3:CG33854, His3:CG33857, His3:CG33848, His3:CG33851, His3:CG33824, His3:CG33812, His3:CG33866, His3:CG33842

Genes annotated directly: enables, IBA (23):
His1:CG31617 His1:CG33801 His1:CG33804 His1:CG33807 His1:CG33810 His1:CG33813 His1:CG33816 His1:CG33819 His1:CG33822 His1:CG33825 His1:CG33828 His1:CG33831 His1:CG33834 His1:CG33837 His1:CG33840 His1:CG33843 His1:CG33846 His1:CG33849 His1:CG33852 His1:CG33855 His1:CG33858 His1:CG33861 His1:CG33864

Complexes and other annotated entities (2):
- FACT complex: enables, IDA PMID:19605348
- Rhino-Deadlock-Cutoff complex: enables, NAS PMID:24906153
